HOXB2 human tf ARCHS4 coexpression
Homo sapiens, Enrichr library ARCHS4 TFs Coexp

Set type: genes whose expression correlates most with the named gene across public RNA-seq samples
Resource: http://amp.pharm.mssm.edu/archs4

Genes (299):
PRAME, UBE2S, SENP3, CYP4F35P, GADD45GIP1, TRABD, ZNF408, HOXA10, HOXD13, ZNF546, UBA7, NECAP2, APOBEC3C, MFNG, STAT5A, HOXB7, PHF19, ARHGDIB, SDHAP2, SPATC1L, CD69, PTPRCAP, STUB1, AURKAIP1, RPS2P5,
RP11-173G21.1, RP11-599B13.6, CPSF7, CCL4L2, EOLA2, LDB1, SYDE1, AC009336.19, OAZ1, CDKN2A, DRAP1, AC005336.5, PRDM13, RPL23AP42, TGFB1, PPP1R35, PPP4C, DOK1, SCAF1, EMP3, RAVER1, SF3A2, ATAD3A, TMED9, CLASRP,
HOXA5, HDAC7, RUNX2, PKN1, PIN1, NRBP2, PRL, RAB1B, HOXB3, NFE2, CD2, NME4, EMD, ALDH1A2, AC079250.1, ISL2, CRTAP, PPP1CA, RASA2, LIMD2, RANBP1, AL592183.1, ARL6IP4, CTD-2587H24.1, TMUB1,
SCAND1, GFER, GAGE13, TBC1D17, BRD2, ZNF598, EVA1B, U2AF2, SART1, MYL9, ATXN2L, NR1H2, CBLL1, GTF3A, SDF4, FAUP1, COG2, CTSW, AC010970.2, UROD, USP20, RALY, ARAF, GSTK1, TSPO,
AC012314.2, DHRS4, HOXA4, BCL7C, PPIAL4F, NOP53, HOXB4, RAB5C, PEDS1-UBE2V1, ZDHHC12, H1-10, NKAIN2, OVCA2, GS1-600G8.4, RBM15, MED15, EMC7, RP11-24M17.3, CYB561D2, SNRPA, CNOT3, CST7, TMEM109, HOXB9, BAX,
COPE, CFL1, AMFR, CMTM7, OR8B7P, EIF3G, STING1, ZNF768, TMEM160, HGS, FIZ1, AKT1S1, PTBP1, BCOR, ADAMTS14, FOXC1, PRRC2A, SERF2, HNRNPA3P13, HOXB8, THAP7, HCCS, PSKH1, KRT8P26, ELK1,
GBA1LP, SHKBP1, GLULP4, TRGV2, HOXC6, TRBC1, HDDC3, FAM3C2P, DIPK1B, PTPN7, LBX1, HNRNPL, NUCB1, PRR13P3, ZNF703, HOXB6, CD52, GAGE2E, TAGLN2, PCBP2, PPP3CC, CHMP6, AC118758.1, CKLF, CBR3,
CD300A, HCG4P8, ARHGDIA, LTB4R2, RBM42, TMEM250, MTA2, PYCR2, HOXC10, AC012314.1, MOGS, KHSRP, GAGE12J, IKZF1, SSBP4, PFN1, VPS37B, RRAS2, TRGV10, IL2RG, YDJC, GLIPR1, HOXA9, AC004057.1, RP4-612B18.1,
PRR34, LAG3, KMT2B, FXYD5, RAC2, EML3, TRBC2, CIZ1, RP11-449L13.2, JTB, ERF, RNF31, DUSP18, RNF126, HOXA3, TMEM50A, RPL7P35, YIF1B, STK11, E2F4, RHOT2, MAZ, SUPT5H, TRDV1, WDR45,
PSMD3, DDA1, FPGS, SF3B4, BABAM1, CSAG3, RPL29, RP11-454L9.2, FBRS, NFKBIA, SUGP1, AC012314.4, KIR2DL2, HSF1, SRM, IGLV5-52, CH17-125A10.1, INO80E, PRKCSH, TRMT112P3, TRAPPC1, RP11-613H2.3, HOXB5, RPS2, PSMB10,
HERC6, TFPT, PCIF1, KIR2DS4, SCARF2, RP11-69L16.5, MPG, SLC61A1, LMNB2, WBP11, FOXD1, CIDEB, RNF113A, AC012314.3, CCDC85B, ELF4, MDC1, AC245100.1, RAB8A, PIM1, WASH7P, HOXC4, AC012314.6, SIN3B, POLDIP2,
PRR13, RELA, SRRT, HNRNPUL1, UBALD1, RP11-274B21.3, HMG20B, TSNAX, IL32, SZRD1, SH3BGRL3, TMEM259, GATA2, POLRMT, TRBJ1-2, SRSF9, CDC37, AC012314.5, HOXA6, EIF5A, HCG4P11, CTDNEP1, SCAF8, ADRM1
